microRNA set: GO0002026 regulation of the force of heart contraction
Species: Homo sapiens
Database: miEAA, miRWalk GO mature

microRNAs (41):
hsa-miR-335-5p, hsa-let-7a-5p, hsa-miR-29b-3p, hsa-miR-93-3p, hsa-miR-17-3p, hsa-miR-340-5p, hsa-miR-193b-3p, hsa-miR-92a-3p, hsa-miR-16-5p, hsa-miR-196a-5p, hsa-miR-100-5p, hsa-miR-320a-3p, hsa-miR-484, hsa-miR-18a-5p, hsa-let-7c-5p, hsa-miR-375-3p, hsa-miR-15a-5p, hsa-miR-224-5p, hsa-miR-222-3p, hsa-miR-125b-5p, hsa-miR-409-3p, hsa-miR-142-3p, hsa-miR-155-5p, hsa-let-7b-5p, hsa-miR-221-3p,
hsa-miR-26b-5p, hsa-miR-505-3p, hsa-miR-122-5p, hsa-miR-671-5p, hsa-miR-26a-5p, hsa-miR-30d-5p, hsa-let-7f-5p, hsa-miR-23b-3p, hsa-miR-197-3p, hsa-miR-15b-5p, hsa-miR-24-2-5p, hsa-miR-99a-5p, hsa-miR-1226-3p, hsa-miR-10a-5p, hsa-miR-31-5p, hsa-miR-30a-5p
